GO term: mitotic spindle microtubule
Species: Arabidopsis thaliana
Database: Gene Ontology annotations
Description: Any microtubule that is part of a mitotic spindle; anchored at one spindle pole.
Identifier: GO:1990498
Parent terms: is a spindle microtubule; part of mitotic spindle
Aspect: cellular component
Evidence codes: IBA biological aspect of ancestor

Genes annotated directly (2):
- AUG2 (HAUS augmin-like complex subunit): is active in, IBA
- AUG6 (HAUS augmin-like complex subunit): is active in, IBA
